Organism: Mus musculus
Source: Gene Ontology annotations
Aspect: biological process
Further genes annotated only to more specific terms: 384
Evidence codes: IDA direct assay; IEA electronic annotation; IMP mutant phenotype; ISO sequence orthology

Genes annotated directly (9):
- Celf1 (CUGBP, Elav-like family member 1): involved in, ISO
- Celf2 (CUGBP, Elav-like family member 2): involved in, ISO
- Dicer1 (dicer 1, ribonuclease type III): involved in, IEA
- Mir33 (microRNA 33): acts upstream of or within, IMP PMID:20466882
- Elavl1 (ELAV like RNA binding protein 1): involved in, IDA (has input Celf1; occurs in heart) PMID:28350193
- Pum1 (pumilio RNA-binding family member 1): involved in, IMP PMID:22342750; IMP PMID:24412312
- Endou (endonuclease, polyU-specific): involved in, IEA; ISO
- Gigyf2 (GRB10 interacting GYF protein 2): involved in, IEA; ISO
- Mir34c (microRNA 34c): acts upstream of or within, IDA PMID:20212154

GO term: post-transcriptional gene silencing
The inactivation of gene expression that occurs after transcription.
Identifier: GO:0016441
Synonyms: posttranscriptional gene silencing; PTGS
Parent terms: is a post-transcriptional regulation of gene expression; is a negative regulation of gene expression
Child terms with annotated genes: regulatory ncRNA-mediated post-transcriptional gene silencing (381); global gene silencing by mRNA cleavage (3); target-directed miRNA degradation (5)
